Entamoebiasis
Homo sapiens, DisGeNET, all sources

UMLS: C0014324
Class: Disease or Syndrome

Score 0.3 or more (6):
- IFNG (interferon gamma)
- IL1B (interleukin 1 beta)
- IL2 (interleukin 2)
- IL5 (interleukin 5)
- IL6 (interleukin 6)
- IL10 (interleukin 10)
